Organism: Mus musculus
Source: Gene Ontology annotations
Aspect: biological process
Evidence codes: IDA direct assay; IEA electronic annotation; ISO sequence orthology; NAS non-traceable author statement

Genes annotated directly (6):
- Anxa2 (annexin A2): involved in, IEA
- Clec2i (C-type lectin domain family 2, member i): involved in, NAS PMID:16143319
- Emp2 (epithelial membrane protein 2): involved in, IDA PMID:14978215
- Lrch4 (leucine-rich repeats and calponin homology (CH) domain containing 4): involved in, IDA (part of macrophage) PMID:16449650
- Rftn1 (raftlin lipid raft linker 1): involved in, IEA; ISO
- S100a10 (S100 calcium binding protein A10 (calpactin)): involved in, IEA; ISO

Further genes annotated to more specific terms (8):
- Cav1 (caveolin 1, caveolae protein)
- Cav2 (caveolin 2)
- Cav3 (caveolin 3)
- Col6a1 (collagen, type VI, alpha 1)
- Flot1 (flotillin 1)
- Ilk (integrin linked kinase)
- Iqgap1 (IQ motif containing GTPase activating protein 1)
- Pacsin2 (protein kinase C and casein kinase substrate in neurons 2)

GO term: membrane raft assembly
The aggregation, arrangement and bonding together of a set of components to form a membrane raft, a small (10-200 nm), heterogeneous, highly dynamic, sterol- and sphingolipid-enriched membrane domains that compartmentalizes cellular processes.
Identifier: GO:0001765
Synonyms: lipid raft assembly
Parent terms: is a membrane raft organization; is a membrane assembly
Child terms with annotated genes: plasma membrane raft assembly (9)
